Organism: Homo sapiens
Source: miEAA, miRWalk GO mature

microRNAs (16):
hsa-let-7b-5p, hsa-let-7f-5p, hsa-miR-103a-3p, hsa-miR-106a-5p, hsa-miR-107, hsa-miR-124-3p, hsa-miR-125b-5p, hsa-miR-155-5p, hsa-miR-19b-3p, hsa-miR-221-3p, hsa-miR-26b-5p, hsa-miR-27b-3p, hsa-miR-296-3p, hsa-miR-335-5p, hsa-miR-340-5p, hsa-miR-375-3p

microRNA set: GO0070330 aromatase activity
